Gene list: Gerstmann syndrome
Species: Homo sapiens
Database: Enrichr library Rare Diseases GeneRIF ARCHS4 Predictions
Set type: genes associated with a disease
Resource: https://www.ncbi.nlm.nih.gov/gene/about-generif

Genes (200):
NCS1, L1CAM, MAP4, RP5-1187M17.10, CHN1, NPTXR, NSG2, FAIM2, NDRG4, GABBR1, RIMS3, B4GAT1, AGAP3, SPTBN4, SCAMP5, KIF5A, PKM, AGAP2, ATP9A, THY1, VSNL1, KCNC1, JPH3, YWHAG, FAM168A,
GNL1, FAM219A, PPP2R2C, LMTK3, GNB1, ENO2, MTCH1, KIF1A, PPP2R5B, ATP2B2, LYNX1, CADM3, PTMS, GIT1, MTSS2, DKK3, CA11, DIRAS2, TMEM151B, MAPK8IP2, NCDN, NFE2L1, KIF3C, CPLX2, STMN3,
CNTNAP1, STX1B, BSN, VAMP2, ATN1, GPRC5B, SNAP25, APP, TPPP, MAPRE3, RPH3A, SEPTIN5, CASKIN1, LGI3, DLG4, MAP1A, EPB41L1, ZC3H7B, SLC6A17, KCNJ4, ADCY1, DIRAS1, ADORA1, NAPB, CLIP3,
PAQR6, PPP3R1, THRA, CAMKK2, TEF, B3GAT1, APBB1, GNAO1, DCLK1, FAM168B, B4GALNT4, PIP5K1C, TUBB4A, ABCA2, PLEKHB1, AP2B1, SNAP91, SCRN1, RNF187, FBXL16, TNPO2, PCDHGC3, PSD, ABR, KCNQ2,
RAB3A, NDFIP1, CTIF, ATP1A3, PNMA8B, FAM131B, SLC8A2, ARHGEF25, ATXN7L3, DNAJC6, CAMK2A, CADM4, CACNG7, OLFM1, NDRG2, PRKAR1B, SYNGR1, IDS, SYT11, ARHGEF4, PCDHGC5, SPTAN1, DNAJC5, ASPNAT, ARNT2,
DYNLL2, HCN2, SYN1, SLC25A23, SPOCK1, PPFIA4, MTURN, ADGRL1, GAS7, ADGRB2, SREBF2, GALNT17, MAPK8IP1, SYP, NLGN2, SEZ6L2, UNC13A, MEGF8, NRXN2, JPH4, SLC17A7, CEND1, HPCAL4, STXBP1, SYT1,
PACSIN1, SULT4A1, SLC12A5, OLFM2, ATP13A2, PALM, ADAM11, AK5, APLP1, PPFIA3, SLC22A17, KLC2, DNM1, IGSF8, PAFAH1B1, CPLX1, SYN2, CORO2B, GDI1, DAB2IP, RUNDC3A, SV2A, PDZD4, RAB6B, NYAP1,
PHYHIP, GABRD, MAP3K10, RTN4, NGEF, TMEM59L, DCTN1, STX1A, TOLLIP, SNCB, BCL2L2, KCNJ9, DNAJB2, SEPTIN3, BRSK1, YWHAH, ARF3, SNPH, CLIP2, CLSTN3, CDC42BPB, GRIN1, KCNA2, CALM3, FAM163B
